GO term: proteasome core complex binding
Species: Homo sapiens
Database: Gene Ontology annotations
Description: Binding to a proteasome core complex.
Identifier: GO:1904854
Synonyms: macropain binding
Parent terms: is a protein-containing complex binding
Aspect: molecular function
Evidence codes: IEA electronic annotation

Genes annotated directly (1):
- ALAD (aminolevulinate dehydratase): enables, IEA
